# parasitic helminthiasis infectious disease

Organism: Homo sapiens
Source: Harmonizome dataset DISEASES Text-mining Gene-Disease Association Evidence Scores
Set type: disease
Association: gene-disease associations from automated text-mining of biomedical literature
Measurement: association by text-mining

A parasitic infectious disease that occurs when part of the body is infested with parasitic worms such as cestodes, nematodes and trematodes. (Human Disease Ontology, DOID_883)

Genes (864):
SRCIN1, EPGN, CHRM2, CD79A, CD4, MFF, CTSL, GSTA2, GSTA3, GSTA4, GSTA1, RRAGB, UBR5, TES, ALPG, ALPP, ALPL, IL4, GOT2, IL5, ALB, TSPAN2, TXN, ONECUT3, NELFCD,
NARS1, RNASE3, IL10, LAP3, FBRS, TGFB1, GGT1, RBM33, TPI1, GOT1, IL2, TACSTD2, MRC1, GSR, TNF, LGMN, CTSB, EPX, CCL3, FOXP3, ARG1, HPGDS, RETNLB, TLR2, CTSF,
TAC1, BUD31, CALR, GAPDH, SLAMF9, STAT6, TSPO, CDC42SE1, IFNG, MDH1, CCL24, PRDX5, IL13, STYX, TSPAN3, F2, SAG, ACP3, MRGPRF, TAGLN, TLR4, EEF1B2, IL1B, TACR1, AGAP2,
FN1, SKI, RNASE2, CD69, CYB5A, LGALS3BP, ME2, POLI, SOD2, CCL5, ME1, BCHE, TLR1, ICAM1, CTSV, TIMP1, GPI, MMP9, SORD, GSTM2, ITFG1, CTLA4, MRGPRE, TXNDC9, KTI12,
CCL11, TPM1, GLRX, PPIG, POMC, KIF22, TNFRSF18, ARAP2, CDCA8, CD86, HSPA4, LARGE1, SPIN4, PMM1, ME3, TREH, THBS3, PFKM, TCHH, IFNGR1, IL6, CTSS, GAST, CCL2, WDHD1,
IL23A, PRDX6, KRT31, SST, SSPN, ACHE, PMPCB, MT-ATP8, WDFY2, MDH2, CSF2, PPA1, RTP1, CSTF2, CCL4, IL17A, CSN1S1, AADACL3, CDYL, FTH1, GUSB, FTL, CCL17, TSPAN1, SERPINB8,
UGT3A2, PIK3C2A, FCN2, PRAMEF12, GGT2P, EML1, AKR7A2, GPX1, GPX5, THY1, GPX4, NBPF10, RPL37, GPT, LYZ, CXCL1, PTDSS1, MICAL2, RALA, CCR5, HDAC8, G6PC1, CCL22, CAT, UGT2A1,
INTS9, CRP, SNHG12, COX6CP4, IL4R, VIPR2, MED28, FRY, NPS, CD40, SKIC8, CD80, SIRPA, FEN1, HSPG2, UGT2A3, UGT3A1, PRRC2A, CDIPT, IL4I1, PRDX2, LGALS1, CD40LG, OR13F1, LOX,
MPO, SP7, HK1, CD8A, PI3, CYS1, C3, CDCA3, ECI2, TPM3, EIF3I, OR2H2, OTUD4P1, CCL7, MSRB2, AFP, ILF2, SSTR3, HLA-DRB1, UGT2B11, TLR9, FAM215A, TUBGCP4, VIP, GLB1,
ALDOC, CP, FLNA, CD28, TNFSF18, HP, MCM8, UGT1A10, TCN2, TF, STAB2, HPR, TTR, MMP2, CYP2B6, LST1, SOCS5, RPE, HSP90AA1, UGT2B4, RPS13, DECR1, SNIP1, MRGPRD, TSLP,
HSPD1, ANOS1, SERPINC1, PPIA, UGT2B28, SLC11A1, GIPC3, PLG, NAPG, SHE, MIF, SETD1A, PLEK2, RPS29, GDA, TPM2, PRODH, SEPTIN2, HYAL1, FUT5, MAPKAP1, MYD88, TPO, IFNA1, MSRB1,
ACE, RENBP, CMA1, MAP1S, CD209, PSMC5, TLR6, LTV1, CAMK2D, CXCL2, STRBP, PRSS21, WLS, APOD, ITGAE, SENP6, FECH, PCNA, CD19, ALDOB, TNFRSF1A, MRPS7, RBP3, SLAMF1, CD68,
ACSM2A, CD276, PIWIL1, TP53, COL1A2, CTSD, PLCH2, HSPA9, SERPINB1, UGT1A3, SPAM1, IFT57, EGR3, TMPRSS15, PYDC1, IL2RA, SELENOI, IL1A, FCER2, NSUN2, ZAN, METAP2, EEF1A1P6, IGHV3-30, ITGA4,
ITGAM, PTPN9, PRDX1, TPT1, PGM2, HPCA, CCL13, CD1D, EHHADH, CASP3, UGT1A8, UGT1A5, UGT1A4, PRKCSH, ALDOA, HLA-B, SERPINB6, NCAM1, S100A9, ABO, ZFYVE1, CYP3A4, MANEA, CCL15, CHST4,
NUMBL, AIF1, FCGR1BP, TKFC, SPTB, UGT1A7, NFIL3, PSMA5, UGT1A9, GGPS1, CYP2A6, TRAC, NFKBIB, PRAMEF9, VCAM1, TLR3, SMAD2, SLC17A8, TFRC, RPL7, ACOT13, LAMC2, LGALS3, TRIM37, CXCR3,
KIFBP, C5, PPBP, ASGR2, SMAD4, BBOX1, GLS2, MB, PYCR1, SLC5A11, SMUG1, VIPR1, LSS, OSBPL7, CHIT1, SCRIB, PRIM1, MGAM, LCAT, HPRT1, FKBP9, LCK, FKBP7, ASGR1, SMAD9,
AGA, ANGPTL6, BOC, ASPA, PPP1R14A, TRO, RNF19B, NBPF8, APOLD1, AVPR2, ARPP21, CCL23, HLA-DPB1, MAEA, CHD1, CFAP74, LBR, IFNE, IL17RB, SLAMF6, PLEKHG5, CRLF1, PSMA2, TUBB, ADD2,
HM13, RFXANK, FABP6, SEMA4A, OR10K2, EMP2, DNAJC16, S100B, CLPP, AMD1, CLEC10A, ANKRD11, LCT, CLDN5, CHD7, CST4, MRO, DYNLL1, ALAD, SELE, KRT3, NALF2, SHMT1, NOTO, KRT4,
DLL1, EEF1A1, RAG1, OR4F29, SHPK, IGHE, NAA50, CBLIF, TGFBR3, SCAI, MID2, SMAD7, GADD45G, NGF, ENGASE, CCL26, MON1A, DUT, WRNIP1, TNFSF8, NDUFAB1, PPT2, WDR11, THEM4, GCLM,
NOL3, PKD2L1, MIR223, AKAP13, MPI, LY75, SULT1E1, HLA-DMA, LEMD3, ANK2, IL31, IL22, PHB1, MIRLET7D, RBPJ, TNFRSF25, GALE, HHAT, HLA-DQA1, HLA-DQB1, NONO, WAPL, ZNF77, CD53, LSR,
SH3BP5, UBA52, NOVA2, SETD2, TRPV6, ARSI, MAP2K3, FBP1, CR2, DCLK3, TIRAP, PPP3R1, CXCL14, IVD, PHF12, TRPC1, FZD6, CCL27, KRT9, NPY1R, BATF2, KCNAB2, GCLC, STIM1, RBBP9,
SRI, CALCR, PER1, EFNA5, WNT7B, LDB3, BMP8B, SSTR1, MYL12A, P4HB, PARVA, AGAP3, ANO1, APC, CCNB1, TPRG1L, SIL1, SLITRK1, CTCFL, PLAU, CD8B, RPLP2, TSKU, TOX, HRK,
TPPP, CD163, RSPO1, SPP1, ZMPSTE24, TRAF2, NCR3, TLR8, CCN2, CHI3L1, CLEC3A, DLD, SI, CLEC2B, SPAG9, ESCO2, AK1, F2RL1, CCL8, OR6B2, CHN2, YWHAE, MPG, GSN, SP6,
IDH2, MAPKAPK2, IL1R1, EDN1, KRT5, CFP, CTRL, DES, ADCY4, UGT2B10, UGP2, ADCY7, UGT2B15, DGAT2L6, SDHB, ARRB2, RNF112, CYGB, OSBPL8, FOS, SELENOS, CD2, SPO11, FPR1, GCDH,
HGS, OSBP2, MIR146A, SERPINA1, UGT2B17, NODAL, ADCY1, ADCY3, ARRB1, HBD, SERPINB3, TRADD, LIG4, IL22RA1, ADCY10, USP9X, NFKBIA, RAD9A, TNFSF11, CARS1, CRLF2, IGLV2-14, ADCY9, RIPK1, USF2,
ADCY6, ICAM2, ADCY5, KPNA2, IL9, ADGRL4, RECK, CCN6, CLC, PGD, PMF1, ACTA1, ASAP1, OCLN, OR10T2, THRA, PIKFYVE, SSTR4, MMP12, HBB, ITGB2, IL2RG, MALT1, ADCY8, KLRA1P,
TNFSF4, FOXL2, UGT2B7, MAG, CNR1, NDP, PRSS3, KDR, ARL6IP5, PLIN1, VEGFC, IL13RA2, TFF3, FAM131C, NDUFS4, SRRM2, LDHAL6A, CRYBB2, MCM7, MFGE8, CCDC27, DYNC1I2, IKBKG, SLC6A7, SH2D1A,
MANBA, ARHGEF16, LGALS9, SHF, EXT1, OGG1, NCF2, EDA, PRSS1, SLC35B2, CD1C, ANG, PON1, ROM1, CCL18, SPINK1, G6PD, GRIK4, HAND1, INA, HLA-G, IL16, TNFSF14, HNRNPU, THRB,
IRS2, SCN2A, PGK1, HAND2, MTM1, MCF2, CRYGD, AQP1, SLC17A5, OAT, PODXL, CALB1, RDX, TNNI3, BIRC3, CCL4L2, CD48, CCL4L1, AURKA, SIRT5, OSBP, MLN, SSTR2, NAT1, STOML2,
MMP13, IL33, ANXA1, AARS1, FKBP3, IRF6, NAMPT, KCNMA1, CD38, LYVE1, RGPD3, ARSB, FKBP6, MPIG6B, HSD17B6, ADAM10, CASP9, ATP2C1, SOCS3, RELA, MSN, DLGAP5, VEGFA, LDHB, LIG1,
DSTN, GRB2, PA2G4, HLA-DRB4, GZMA, MSH2, MEGF6, SLC5A8, IL6R, PTGDR, HSPA5, HDAC9, CAMP, BPGM, LGALS7, PGAM2, F10, PLAT, PTER, HMGB3, IDH3G, NOS2, MBP, POMGNT1, CDX2,
AQP2, CPS1, HLA-DQB3, IDH3A, COL18A1, EPS8, IDH1, TIMP4, TNNT2, PDGFRB, PLK1, WASH7P, DEFB1, CLDN1, CTSG, FLNC, WASHC1, BST2, GALP, PEPD, WASH6P, MS4A2, VIM, HLCS, IDH3B,
PTH1R, CSF2RA, PNP, TNFSF13B, CLDN7, CXCR4, CCR3, UCKL1, CYLD, ADA, FABP9, CCL19, UCK1, SERPINF2, DTYMK, UCN, OTC, GPER1, LIM2, TNFRSF11A, PGAM1, MICA, CCL20, RNASE1, FKBP2,
MUC2, IL7R, TIPARP, KLRK1, TFR2, TGFB2, EPHX1, CDSN, WARS1, HLA-DQA2, NEDD4, MRAP, KLRG1, TGFBR2, EIF2AK3, MAP9, ANGPT1, CXCL10, LPO, CANX, NAT2, DUOXA1, TBX21, NEFH, SERPINA4,
DSG1, CES1, EZR, SULT1A4, ATP12A, ATP4A, HLA-E, ENTPD1, RAN, DNAH8, HAMP, TARP, UCK2, MIR21
